dihydrofolic acid binding
Escherichia coli K-12, Gene Ontology annotations

Binding to dihydrofolic acid, a folic acid in which the bicyclic pteridine structure is in the dihydro, partially reduced form; they are intermediates in folate metabolism and are reduced to their tetrahydro, reduced forms.

Identifier: GO:0051871
Parent terms: is a carboxylic acid binding; is a modified amino acid binding; is a heterocyclic compound binding
Aspect: molecular function
Evidence codes: IDA direct assay

Genes annotated directly (1):
- folA (dihydrofolate reductase): enables, IDA PMID:14717591
